Organism: Arabidopsis thaliana
Source: Gene Ontology annotations
Aspect: molecular function
Evidence codes: IBA biological aspect of ancestor; IDA direct assay; IEA electronic annotation; ISS sequence or structural similarity; TAS traceable author statement

Genes annotated directly (11):
- AT3G02280 (Flavodoxin family protein): enables, IEA; IBA
- ATHAL3B (Flavoprotein): enables, IBA; ISS PMID:10986463
- ATR1 (P450 reductase 1): enables, IEA; IBA
- ATR2 (P450 reductase 2): enables, IEA; IBA
- CRY3 (cryptochrome 3): enables, IDA PMID:12834405
- FQR1 (flavodoxin-like quinone reductase 1): enables, IDA PMID:11842161; IEA
- HAL3A (HAL3-like protein A): enables, IBA
- OPR1 (12-oxophytodienoate reductase 1): enables, IDA PMID:16080145; IDA PMID:17850744; IEA
- OPR3 (oxophytodienoate-reductase 3): enables, IDA PMID:15468319; IDA PMID:17850744; IDA PMID:21915915; IEA
- PHOT1 (phototropin 1): enables, TAS PMID:16150710; IDA PMID:18585389; IEA
- PHOT2 (phototropin 2): enables, TAS PMID:16150710; IDA PMID:18585389; IEA

Genes annotated directly: enables, IEA (17):
- AT4G27270 (Quinone reductase family protein)
- AT5G58800 (Quinone reductase family protein)
- HAOX1 (Aldolase-type TIM barrel family protein)
- AT1G18020 (FMN-linked oxidoreductases superfamily protein)
- OPR2 (12-oxophytodienoate reductase 2)
- GOX1 (Aldolase-type TIM barrel family protein)
- AT1G75200 (flavodoxin family protein / radical SAM domain-containing protein)
- AT1G09400 (FMN-linked oxidoreductases superfamily protein)
- GLT1 (NADH-dependent glutamate synthase 1)
- AT2G46580 (Pyridoxamine 5'-phosphate oxidase family protein)
- AT1G17990 (FMN-linked oxidoreductases superfamily protein)
- AT4G36750 (Quinone reductase family protein)
- CI51 (51 kDa subunit of complex I)
- HAOX2 (Aldolase-type TIM barrel family protein)
- GOX3 (Aldolase-type TIM barrel family protein)
- GOX2 (Aldolase-type TIM barrel family protein)
- PPOX

Complexes and other annotated entities (1):
- Phosphopantothenoylcysteine decarboxylase: enables, IDA PMID:10986463

GO term: FMN binding
Binding to flavin mono nucleotide. Flavin mono nucleotide (FMN) is the coenzyme or the prosthetic group of various flavoprotein oxidoreductase enzymes.
Identifier: GO:0010181
Synonyms: flavin mononucleotide binding
Parent terms: is a ribonucleotide binding; is a anion binding
